Organism: Homo sapiens
Source: miEAA, GO Annotations indirect mature

microRNAs (209):
hsa-miR-101-3p, hsa-miR-1207-3p, hsa-miR-1227-3p, hsa-miR-122b-5p, hsa-miR-1237-3p, hsa-miR-124-3p, hsa-miR-1248, hsa-miR-1250-3p, hsa-miR-1257, hsa-miR-1266-5p, hsa-miR-1279, hsa-miR-128-3p, hsa-miR-1285-3p, hsa-miR-1297, hsa-miR-1306-5p, hsa-miR-130b-3p, hsa-miR-144-3p, hsa-miR-147a, hsa-miR-149-5p, hsa-miR-150-5p, hsa-miR-153-3p, hsa-miR-153-5p, hsa-miR-16-1-3p, hsa-miR-188-3p, hsa-miR-192-5p,
hsa-miR-196a-3p, hsa-miR-1976, hsa-miR-198, hsa-miR-19b-3p, hsa-miR-208b-5p, hsa-miR-2117, hsa-miR-215-5p, hsa-miR-216a-3p, hsa-miR-224-5p, hsa-miR-2682-3p, hsa-miR-26a-5p, hsa-miR-26b-5p, hsa-miR-27a-3p, hsa-miR-27b-3p, hsa-miR-298, hsa-miR-3064-5p, hsa-miR-30a-5p, hsa-miR-30b-5p, hsa-miR-30c-5p, hsa-miR-30d-5p, hsa-miR-30e-5p, hsa-miR-3124-3p, hsa-miR-3129-3p, hsa-miR-3140-5p, hsa-miR-3151-3p,
hsa-miR-3152-5p, hsa-miR-3158-5p, hsa-miR-3187-5p, hsa-miR-320a-3p, hsa-miR-331-3p, hsa-miR-339-3p, hsa-miR-3613-3p, hsa-miR-3658, hsa-miR-365a-3p, hsa-miR-365b-3p, hsa-miR-3662, hsa-miR-3664-3p, hsa-miR-3681-3p, hsa-miR-3681-5p, hsa-miR-3910, hsa-miR-3912-5p, hsa-miR-3942-3p, hsa-miR-410-3p, hsa-miR-4252, hsa-miR-4255, hsa-miR-4273, hsa-miR-4279, hsa-miR-432-3p, hsa-miR-4423-5p, hsa-miR-4460,
hsa-miR-4465, hsa-miR-4477a, hsa-miR-450b-5p, hsa-miR-4518, hsa-miR-4535, hsa-miR-4641, hsa-miR-4645-5p, hsa-miR-4653-3p, hsa-miR-4668-3p, hsa-miR-4670-3p, hsa-miR-4673, hsa-miR-4694-3p, hsa-miR-4722-3p, hsa-miR-4724-5p, hsa-miR-4727-3p, hsa-miR-4793-3p, hsa-miR-4794, hsa-miR-492, hsa-miR-496, hsa-miR-508-5p, hsa-miR-5089-5p, hsa-miR-513a-5p, hsa-miR-5189-5p, hsa-miR-518a-5p, hsa-miR-526b-5p,
hsa-miR-527, hsa-miR-545-5p, hsa-miR-548a-5p, hsa-miR-548aa, hsa-miR-548ab, hsa-miR-548ac, hsa-miR-548ad-5p, hsa-miR-548ae-3p, hsa-miR-548ae-5p, hsa-miR-548ag, hsa-miR-548ah-3p, hsa-miR-548ai, hsa-miR-548aj-3p, hsa-miR-548ak, hsa-miR-548am-3p, hsa-miR-548am-5p, hsa-miR-548ap-3p, hsa-miR-548ap-5p, hsa-miR-548aq-3p, hsa-miR-548aq-5p, hsa-miR-548ar-5p, hsa-miR-548as-5p, hsa-miR-548au-5p, hsa-miR-548aw, hsa-miR-548ay-5p,
hsa-miR-548az-5p, hsa-miR-548b-5p, hsa-miR-548ba, hsa-miR-548bb-3p, hsa-miR-548bb-5p, hsa-miR-548c-3p, hsa-miR-548c-5p, hsa-miR-548d-3p, hsa-miR-548d-5p, hsa-miR-548h-3p, hsa-miR-548h-5p, hsa-miR-548i, hsa-miR-548j-3p, hsa-miR-548j-5p, hsa-miR-548n, hsa-miR-548o-5p, hsa-miR-548t-3p, hsa-miR-548t-5p, hsa-miR-548w, hsa-miR-548x-3p, hsa-miR-548y, hsa-miR-548z, hsa-miR-5583-5p, hsa-miR-5586-3p, hsa-miR-559,
hsa-miR-568, hsa-miR-5696, hsa-miR-570-5p, hsa-miR-578, hsa-miR-579-3p, hsa-miR-582-5p, hsa-miR-595, hsa-miR-605-3p, hsa-miR-605-5p, hsa-miR-612, hsa-miR-6134, hsa-miR-619-5p, hsa-miR-627-3p, hsa-miR-646, hsa-miR-6504-3p, hsa-miR-6504-5p, hsa-miR-6506-5p, hsa-miR-6512-3p, hsa-miR-6513-3p, hsa-miR-6514-5p, hsa-miR-656-5p, hsa-miR-659-5p, hsa-miR-661, hsa-miR-664a-5p, hsa-miR-664b-3p,
hsa-miR-6720-5p, hsa-miR-6727-3p, hsa-miR-6747-3p, hsa-miR-6771-3p, hsa-miR-6778-3p, hsa-miR-6781-3p, hsa-miR-6787-3p, hsa-miR-6793-3p, hsa-miR-6809-5p, hsa-miR-6814-5p, hsa-miR-6817-3p, hsa-miR-6818-5p, hsa-miR-6823-5p, hsa-miR-6825-3p, hsa-miR-6836-3p, hsa-miR-6849-3p, hsa-miR-6849-5p, hsa-miR-6860, hsa-miR-6861-3p, hsa-miR-6868-3p, hsa-miR-6869-5p, hsa-miR-6873-3p, hsa-miR-6882-5p, hsa-miR-7-1-3p, hsa-miR-7-2-3p,
hsa-miR-7110-3p, hsa-miR-7156-5p, hsa-miR-766-3p, hsa-miR-7703, hsa-miR-7849-3p, hsa-miR-7854-3p, hsa-miR-8062, hsa-miR-885-5p, hsa-miR-939-3p

microRNA set: negative regulation of satellite cell differentiation (GO:1902725)
